RAD21 (RAD21 cohesin complex component) (part 2 of 14)
Homo sapiens, GTRD 20.06

Method: at least one ChIP-seq meta-cluster of the factor in the promoter, -1000 to +100 bp from the transcription start site

Bound genes, continued:
ENSG00000268326, MRPL22, RN7SKP117, MIR5009, ABCA2, CEP290, ALOX15P2, ENSG00000243388, PCDHGA10, AL355336.1, LOC105370802, RANBP1, LINC02193, LTF, ENSG00000273512, RPL36P10, ENSG00000215146, CFAP95-DT, RPS25, ENSG00000243491, ENSG00000279082, KIFAP3, AP003123.1, ENSG00000225345, ENSG00000230715,
PPP1R14A, ENSG00000224497, AC116609.2, ZNF324, JAGN1, SLC46A1, ENSG00000257624, ZEB1, MIR3925, CAPNS1, PEX26, ENSG00000244559, LY86-AS1, ENSG00000237264, AC013480.1, ENSG00000262000, SLC45A4, ENSG00000235549, ENSG00000272710, NFIL3, ALS2, TTLL7, MIR2117HG, LAPTM5, PPIAP88,
AP1S1, CDIPTOSP, LOC101927839, LMTK2, GRIN2A, SYNGAP1, ENSG00000268061, RFPL1, AC021678.2, IVNS1ABP, AC104411.1, PTPN7, AL133406.3, ENSG00000203647, SLC39A4, AC129507.3, ENSG00000223282, MED6, PLA1A, LINC02200, SNRPA, ZDHHC20P1, TAT, TMEM184B, FANCD2OS,
RNU6-709P, OR7E130P, HEBP1, RNU7-90P, ENSG00000233313, GRK5, ENSG00000250816, RNU4-18P, LRP1B, ENSG00000228201, G0S2, ENSG00000266441, TPRKB, ENSG00000240667, RASSF7, EPN2, PMCH, AC068993.2, CCN6, BLM, AC026470.3, AP003717.1, SORD, ZSCAN32, DUX4L26,
UBE2Q2P9, RNY4, ABCA13, ENSG00000250667, HTR3D, ENTPD1, SCNN1A, PSG7, ENSG00000279971, RNF225, AL139384.2, NMT2, FOXN3-AS1, OLMALINC, GPC3, CHST9, CCNA1, E4F1, Z99943.1, SLC26A6, C6orf163, CAPRIN2, TAF5, ADAM19-AS1, SLC22A14,
LOC101927468, ENSG00000276426, ENSG00000227852, ARGLU1, GDPD4, AC073257.1, PEBP1, DPY19L3, PROSER3, FDFT1, CEACAM5, BRCA1, LINC00838, ADA2, RNU7-63P, ALG10, SORL1-AS1, E2F2, ELL3, RPGR, ENSG00000271230, SEMA4C, C21orf58, AL442128.2, AC087289.4,
ENSG00000253338, BUD13-DT, ENSG00000279378, SMIM31, KLF1, MGC16275, NDUFA10, UGT1A9, MAPK6-DT, AC104036.1, PRKAB1, PTGES3L, ENSG00000270433, AP000892.1, RN7SL587P, NRG3, AL136131.2, C11orf98P3, ZBTB47, ENSG00000270969, ENSG00000228804, ENSG00000231264, TRPM8, NMS, NSD3,
MRGPRX1, ANO10, MED24, TMEM229B, MIR222, RNU6-446P, AC006065.4, LINC01730, LOC124900916, LRP2BP, LRFN5, OR14A16, ENSG00000254893, N4BP2L1, MT-TL2, CBLN2, CDKN2A, NECAB1, IFITM5, ENSG00000229608, ENSG00000283686, AC002310.4, ENSG00000219329, PANK2, OVOS2P,
AC016745.2, LINC02166, ENSG00000254215, FBXO32, ANP32BP1, NXNL2, ENSG00000260572, RPL23AP51, TRAPPC10, LINC03125, 5S_rRNA, LOC124902826, ENSG00000277916, HEXIM2-AS2, ENSG00000263682, AC114488.3, AC055720.1, GP6, AL158163.2, ENSG00000258202, RN7SL751P, ENSG00000276074, NAT8, ENSG00000259474, LOC100420803,
ZNF285, RNU2-65P, FGF18, ENSG00000270632, RNF128, AC010205.1, ENSG00000254610, EML1, LAX1, DNAJC25-GNG10, AC092139.1, ENSG00000233108, ENSG00000241350, ARL2-SNX15, ENSG00000237360, AL031772.1, MEIS1, B4GALT3, IL10RB, PAQR9-AS1, ENSG00000283535, RN7SKP94, EMG1, SNORD115-15, SNORA60,
RNA5SP40, PPIF, HPCAL4, AL110504.1, RN7SL482P, LINC01215, CD74, ADGRB2, HSPA14, GPAT4, ARIH2, ENSG00000228665, PTGES2-DT, IL17RD, ENSG00000224701, AP001476.1, AC092436.3, TRGV3, PATJ, RN7SL494P, ENSG00000235298, ENSG00000230630, AC006460.1, AL645465.1, RCAN2-DT,
AC109454.2, SAMD13, RN7SL471P, TMEM30CP, ENSG00000213247, KNCN, ENSG00000257074, LOC646665, AC012360.2, KIF6, PLCD3, AP001972.1, RNU6-975P, PTOV1, PLCL1, RPL23P3, BMS1P4-AGAP5, ENSG00000226193, LOC100131425, LINC00665, RNF138P2, HAS2, ENSG00000228909, GASK1A, ENTPD5,
CHRNA2, TRAV33, HIPK3, RNA5SP324, TILRLS, PTTG1, RNU6-374P, HDGFL1, GOLGA8B, SEMA4F, SNX25, EID3, ENSG00000242353, ENSG00000281008, ERI3-IT1, AL157414.1, ENSG00000235308, EIF2S1, AC104118.1, LIPT1, RNU7-14P, ENSG00000248229, KIF3C, LINC01864, ENSG00000236172,
GMNN, ENSG00000258539, RNA5SP240, RPL21P76, DGCR11, DIPK2A, ENSG00000259231, RPL13P14, MIA3, ENSG00000229435, TSPEAR-AS1, TRAJ48, ENSG00000229511, ENSG00000176700, SLC16A13, BRI3, IGFLR1, MAP3K6, ZC4H2, RPL37AP9, AGMO, ADGRE1, POLR2F, UNC5A, VPS72,
AC061975.1, KIAA2012, PKD1P6, PLEKHO1, ZNF664, ARL1, ENSG00000240002, AMACR, MUC4, NUBP1, GALNT14, MTHFD2, RPS27AP4, ENSG00000273352, AC016737.2, HSP90B3P, ENSG00000235408, AC121338.1, RNA5SP283, CISD1, ENSG00000269737, RASD2, OR2T11, ENSG00000256837, PGLYRP1,
LUCAT1, ENSG00000234983, SNORA81, SLC25A28, GRK3, RBM4B, CYCSP23, ENSG00000243514, AC020659.2, RABL3, ENSG00000269473, ENSG00000274775, LOC101927269, ENSG00000248117, ZNF93, CD247, ASXL3, CDH24, PPFIA4, ENSG00000257129, LOC105375903, MTRFR, AL139407.1, TNK1, FSD1L,
ECI2-DT, ENSG00000219747, SPECC1L-ADORA2A, LINC00942, LOC100128052, ENSG00000251439, SPMIP3, TRAV2, RRP7A, DEFA1B, GPR18, ENSG00000236354, PRX, RN7SL88P, GYS1, AKAP8, AL008638.4, IGKV6D-21, RTN1, ENSG00000260669, RPL31P60, TCAIM, OR10V1, AC009812.1, RAB5IF,
AP003027.1, MGC12916, ENSG00000140650, CYP4F12, PPP1R16B, FHIP1B, FER1L6-AS2, ENSG00000171714, GGH, SNORA70J, BCAS1, ENSG00000234233, SNORD38A, ENSG00000267441, ENSG00000234174, COPZ1, ENSG00000229401, MCM2, LOC124900437, MIR663B, AIG1P1, EPG5, MME, DDB2, FOXP2,
TPI1, ITPRID1, MIR6780B, LOC101928230, IKBKB, ENSG00000262777, LINC02316, ENSG00000280333, TRCG1P, GORAB-AS1, LINC01876, AC114489.1, ENSG00000252045, NLRP6, CCDC157, GULP1, PDGFC, APOOP2, EIF4G2, FGL2, FOXP4, ACSS2, ATF4, ENSG00000237025, ENSG00000248740,
OTUD7A, GSTA4, KCNN2, ENSG00000133808, FER1L4, WRAP73, ENSG00000280042, AC104051.1, BATF, AC090539.1, SMPD3, NFATC4, ENSG00000228191, MRNIP-DT, NFATC2, AL158055.1, SPX, PXDN, VPS9D1, RN7SL481P, KIF18A, ENSG00000261071, ENSG00000272647, EDC3, SGTA,
ENSG00000257820, ENSG00000274086, RPS27A, IFNLR1, LOLI1, MID1, TBK1, SFXN1, AOAH, UBC, CNOT8, HEMK1, LOC107986951, LOC100506405, IGLV2-8, CXXC5-AS1, JPH2, ENPP7, ENSG00000238224, ENSG00000263096, ENSG00000259196, PCIF1, PLD1, TAF9, AL049836.2,
ENSG00000237438, CMC4, AC010451.1, ZFP36L2, NID2, LINC00871, HPF1, RAB40C, ZBTB24, ATR, DDX41, ENSG00000224082, EGR1, ENSG00000273961, LINC00958, MRPL34, AC016590.3, AC093157.2, ENSG00000217488, GRK5-AS1, ENSG00000259580, RPS24P5, MNX1, ENSG00000280116, CCL3L3,
COG2, ENSG00000234689, NPY6R, C1orf116, RAD17, CNIH1, ENSG00000229407, ENSG00000280211, HAVCR1, ENSG00000253720, AC011474.2, CLCNKA, SQLE, ETFRF1P1, GPC4, ENSG00000244561, RPL31P2, AC233702.9, RNU6-1167P, RN7SL499P, TSHR, ENSG00000234478, MED11, AC083841.3, ENSG00000218976,
NTRK1, ERC1, HNRNPR, FALEC, ENSG00000228437, ENSG00000251038, BSN-DT, SRPK3, MIR34B, LINC02603, CHMP5, CAPN3, DLG1, ENSG00000234426, AC079015.1, ENSG00000253552, LINC00937, POLL, NOP10, AL161757.5, LOC107984195, ENSG00000237920, ABCB9, IGSF8, TMEM278,
SNORA74, ARMC3, SOCS4, SEC61A1, ENSG00000229944, OR12D3, ENSG00000218363, ENSG00000260899, ENSG00000234648, RPL19P1, AL138921.2, AC007878.1, ENSG00000220343, PPIC, ENSG00000223625, QKI, ENSG00000280355, HEY2-AS1, LOC124900410, GMPR2, RAMACL, MIR3651, TRBC1, TFB1M, ASAH1,
HOXD3, ARSD, MAX, AQP1, AC010525.1, WDR45B, CBLL1, CLPP, ENSG00000237057, RNU1-124P, CTC1, ERLIN2, SNX20, STEAP1B-AS1, CENPL, AC018766.1, RPL10AP7, GPR4, MIR4774, GSK3B-DT, MIR6855, TNFRSF10A, ENSG00000238143, ZNF620, RPS2P15,
SLC35G5, PRMT2, ENSG00000279347, ENSG00000225402, ACAD10, MDGA2, AC006159.2, ENSG00000237539, AC004837.2, SULT1C2, MUSTN1, UBXN6, SNORD59A, MT-TR, ENSG00000225914, TMEM191B, ENSG00000226028, ENSG00000142539, TSPEAR, RPAP1, TMEM45B, IGLV1-47, EDEM3, PLD6, COMMD8,
ENSG00000258253, ENSG00000276116, LRRC20, WDR87, CD36, DISC1, MIR377, L3MBTL1, PXDNL, AC027449.1, ZNF70, HSD17B8, ENSG00000279691, COX6CP15, PIEZO2, ENSG00000235113, ENSG00000238251, RPL17P39, BOLA2P3, AL035045.1, AL359694.2, GCKR, TTC24, ANKRD36BP2, ENSG00000225885,
ENSG00000249264, RNU6-31P, LOC124907725, FHIP2A, MIR4739, RPS3AP54, ENSG00000242337, ENSG00000235930, PDLIM3, CCNO, TSPYL4, ATRN, NEURL3, SRGAP2C, LINC02534, TUT7, ENSG00000235665, NES, NR1I3, ENSG00000251411, ENSG00000235010, CCDC102B, PRPS2, LINC02985, RIMS4,
AL355102.5, CPVL, CNBD2, H2AC10P, LOC105372165, LDHAL6B, KDELR2, CTBP1-AS, ENSG00000283233, AXIN2, ANKRD36C, RPL23AP57, ENSG00000260887, BTBD3-AS1, HTR1E, SNORA79B, SLC47A1P1, ENSG00000276206, KRT8P9, LOC101927822, ENSG00000224447, AC005393.1, TNFRSF10D, LINC00926, HAP1,
CLDN5, ACTN2, LOC107984970, RPS2P31, ZNRF3-AS1, ENSG00000273654, ANKRD36, ENSG00000254886, AC104135.1, VTRNA1-1, CMC2, HOOK3, OTULIN, CTSL, AP003476.1, TMEFF1, HEATR6, AL390726.2, ENSG00000252200, CT66, ENSG00000260285, GUSBP2, RN7SL196P, FBXO7, BX005019.1,
WEE1, NKX2-2, POLR2E, ENSG00000270993, RPL31P19, EIPR1, LOC107986375, AL357172.1, GSDMA, AC011450.1, DDX27, ZFAND3, DAGLB, H2AC11, MTCO1P28, ENSG00000262001, AL118505.1, ENSG00000267463, AARS2, PRKAR2B, TRAIP, KIAA1614, RNASEH2C, METTL18, AC109471.1,
ENSG00000260328, HYAL2, NHP2, AL136301.1, NOS2, MCHR1, RPL21P122, GRIK4, GDPD2, BRINP3, RNU6-678P, OSR1, AL122035.1, ENSG00000276388, ENSG00000227634, PTPRZ1, UBR5, NAV2, YBX3, AC022001.3, GYPC, PSPC1P1, POLR1E, GSS, ENSG00000224032,
POLD3, RN7SL797P, HOXB2, TMEM14C, PHF12, SPATA12, HJURP, RPS15AP28, ENSG00000275115, FH, RPL34P4, KCNMA1, ECD, ADARB2, UBE2J2, MTMR9, ENSG00000266844, ENSG00000279694, ENSG00000213592, RN7SL111P, TICRR, ENSG00000283310, HTRA2, STBD1, IFT88,
KRT18P43, SNORA50D, ATP5MC2, PDGFB, MIR8078, ENSG00000253966, MYT1L, POLR3K, ENSG00000172912, AC110921.1, GH2, IFNAR1, LITAF, ENSG00000214602, AC011479.3, SPIDR, MAPKAPK5-AS1, ENSG00000253341, DBNDD1, LOC100289230, MIR3161, ENSG00000238066, HNRNPA3P8, HIF1AP1, ENSG00000270839,
RNU6-56P, GLYR1P1, TMSB10, ENSG00000259010, NEURL4, ENSG00000213016, RGMB-AS1, C15orf62, MIR5696, RN7SL274P, ENSG00000225880, HAX1, ENSG00000213310, SNORD42B, AC007527.2, TMPRSS15, CDC37, RETREG1, GDPD3, EFHC1, ZNF511-PRAP1, ENSG00000259285, MTRES1P1, AC079298.1, WDR35-DT,
CNPPD1, API5, ADAMTS6, ENSG00000267174, JARID2, ENSG00000253186, AC013356.4, IPO7, PXK, NPC1L1, H3P31, HOXC9, ENSG00000272525, ZC3HAV1L, H3P20, CRYBB2, ENSG00000249071, ENSG00000259717, F12, LHX6, EMSY, NPRL3, ENSG00000272815, EPHA5-AS1, OMA1,
SAMD11, ENSG00000275157, MIR218-1, SNHG11, IARS2, ENSG00000237418, ENSG00000282996, AC090922.1, HSF1, CAPNS1P1, NTN4, KRTAP26-1, CHD8, PDAP1, EPHA1, LINC02461, AC004584.1, IZUMO1R, ENSG00000232687, GPRIN2, CHMP4B, RPL23AP20, ENSG00000270532, FES, LIPT2-AS1,
ENSG00000253496, LOC124900558, RNU6-924P, LINC02550, AL157904.1, ENSG00000254791, CLIP3, TBXAS1, TMEM150A, CRIP2, OPTN, MIR5680, FBXW10B, ENSG00000273851, ENSG00000253391, KRT18P18, KIN, ENSG00000237121, FPR1, UBP1, STT3A-AS1, FMO4, AC012456.1, KCNK10, AL136526.1,
CEP128, ENSG00000236285, C5orf58, ENSG00000224344, RPL34P26, SOX13, MIR4314, MINDY1, EXD1, UBD, ENSG00000231234, RNY1P9, ENSG00000225741, SFXN3, ENSG00000250740, AC026620.1, TCF7L1, LRRC8E, TRIM43CP, ENSG00000220908, TEX264, GOLGA8A, AKAP19, ENSG00000267658, NRSN1,
ENSG00000271119, VTRNA1-2, AL442638.1, MATN1-AS1, RNU2-49P, LINC01029, TMLHE, NGF, CYP2W1, AL139099.4, LBH, AC002384.1, POT1, RN7SL73P, ENSG00000225259, ENSG00000241478, TSPAN8, AC106739.1, RBM25, CCDC17, AL138885.2, TCF21, AQP6, KCNA4, MOXD1,
ATP13A4, RN7SL45P, RABEPK, AC005381.1, KLF2P4, PHACTR4, LHFPL3, TMEM59, RPS8P5, RAD51AP2, AP005120.1, PRM3, PLS3-AS1, RDH8, BASP1-AS1, ENSG00000273046, SYNM, GPD1L, TRGJP, AL049775.3, RN7SL78P, CEBPZOS, CAMK2N1, MRPS5, DNAJC3-DT,
DDOST, RPL17P41, TOR1A, C1orf146, RNU6-397P, LINC01587, MYL5, JPH4, ENSG00000254181, SMIM1, ATP8B1, PTPRQ, PPP4R1, CHADL, ENSG00000254692, DCLRE1B, ENSG00000230965, TXNDC16, LAMA4, UBE2H, CREG1, TTC14-DT, POU3F1, BDKRB2, ANO9,
SNORA73, LOC101928295, AC021594.1, MATN1, PCDHGA2, RNU6-400P, PYM1, MTMR3, MAPK8, VEGFA, RNU6-1016P, ENSG00000274716, ADAM18, YEATS4, GGPS1, ENSG00000270726, POU5F1P4, FRAT2, ENSG00000236555, LOC100967223, ENSG00000283332, UGT2B4, RPS7, H1-4, GTF2H2C,
AC103996.3, ENSG00000250629, THBS3-AS1, ENSG00000254067, LOC100420214, ENSG00000264914, HLA-F-AS1, SCOC, ENSG00000257906, AL049612.1, ENSG00000236053, MIR1301, SCRN1, KY, EBF2, CDHR5, AC010336.2, RNU1-6P, ENSG00000242242, SLC7A10, LINC02733, C6orf52, HES2, GABRA1, NXN,
H2AC12, ZNF337, AC078905.1, RPL34P8, LINC01910, TUBA1C, ATP13A5, AC130650.1, AC004023.1, ATRAID, RRAGB, GVQW3, ENSG00000256353, SLC9A9-AS1, TRIM25, L1CAM, AC103949.1, MTMR1, ARG2, ZNF33B, NACA3P, APBA1, MED9, ENSG00000269107, ZFP2,
AC108693.2, NSUN4, ENSG00000257878, MIR301B, CUX1, SNF8, SLC30A2, RN7SKP132, SLC50A1, ENSG00000283162, IGHV7-4-1, IKZF4, ENSG00000258690, GTF2A1L, GOLGA2P9, PCDHA4, C15orf32, KCNE3, SLC16A4, PGAP6, STPG1, TRGV8, CYP2B6, BTBD9, LOC124904535,
ENSG00000234036, SEC61G, LOC124900409, SEMA6A-AS1, ENSG00000240869, PES1, RNU6-7, EXOSC8, AC069148.1, MCTS2, STEEP1, ENSG00000186369, AP005329.3, BMP4, RNF5, CTCF, TMEM62, FDX2, MEMO1, AL157392.3, MYL6, AC021242.3, TAB3, ENSG00000225530, MIR6762,
FRMD6, RMDN1, LCLAT1, AC115102.1, CRISP3, ZNF626, CDC25C, ZNF805, LMO3, PPP2R3C, FAM227B, MICU2, CBX7, ENSG00000229241, ENO4, Vault-3, TEDC1, PCSK5, PIERCE2, ITGAX, GLTC1, SH2D2A, AC118345.1, YTHDF2, AC131956.1,
NOP16, AC106028.2, ENSG00000249516, LDLR, AC048344.4, ENSG00000257658, PET117, EBF4, SMAP2, TAGLN2, LIAS, AL035420.3, ENSG00000270892, SAPCD2, SLC25A15, ENSG00000281566, GPR176, RNVU1-14, ENSG00000231027, MIR6829, MATN3, ENSG00000226747, CHN2, ENSG00000257345, ENSG00000230183,
ENSG00000259375, SGPL1, NOS1, ENSG00000214455, RNA5SP204, SNORD1B, MIR6833, SRGAP1, BLOC1S4, TRIM26, PTGR2, ENSG00000236858, AL138749.1, AKAP13, AL161757.2, ZNF23, EDDM13, ENSG00000177197, VPS37B, C8orf34-AS1, LOC101929577, HECW1-IT1, ENSG00000282907, NUDT13, HIF3A,
THSD7B, KEL, OAS1, ENSG00000251431, AC004771.2, PPM1K, MRPL42P3, STAT3, PTGES3P4, AC007952.6, ARL2, AC124067.2, AC018553.1, NAT14, ADTRP, USP20, AC079766.1, HRH2, LINC02862, ENSG00000235559, RNF187, ENSG00000256167, ENSG00000236712, LOC100422418, SRGAP3,
NOL4L, RHBDD1, RN7SL268P, C13orf42, RPL22P16, ENSG00000215067, AL590408.1, INSIG1, PREB, PDIA3, ENSG00000250727, TMX2-CTNND1, GRM7-AS3, MCM8-AS1, PRMT5, ENSG00000226853, PCF11, AL513327.1, NIFKP4, ZNF549, USP43, RNF175, OR1X5P, CLOCK, AC011632.1,
KNOP1, ENSG00000214772, RALB, ELP6, AC091563.1, AC011389.2, UBAP1, ENSG00000174715, MTRES1, LPAR2, LOC107985126, RAB36, TRIM22, DOK3, PA2G4, LUC7L3, MRPS35, ENSG00000263862, PPIL3, AC005323.2, AC104389.5, SUB1, LINC02273, RPS3AP25, ENSG00000234620,
FAM193B, RNU1-42P, SMAD4, LINC01124, DBX1, SNORD3H, ZNF77, ENSG00000271192, ENSG00000269514, AC004969.1, SLC11A2, ENSG00000278708, RNU6-1111P, MIR7156, SCARNA21, ENSG00000229582, RNU6-795P, ENSG00000279690, AKIRIN1P1, PCDHB14, CCL17, TAB2, MSMP, ADAM28, LOC100420800,
ENSG00000227036, TECPR1, FAT3, CHPF, GCGR, RNF144B, KCTD17, LINC01115, LOC100420647, CA9, GBP5, SSUH2, RPS19P1, AC026691.1, FRMD8, HPD, FRG1, PTPN9, AL158832.1, TSC22D1-AS1, NFYA, H4C13, SLC1A6, ENSG00000272896, DAXX,
TRGJP2, TMSB15B, FCF1, RPL7P3, AL035706.1, SST, ZBED5-AS1, SFTPD, VPS54, ADGRG5, ENSG00000229462, AC060765.1, WWC1, ENSG00000268643, AC012055.1, ENSG00000267404, SNX33, ENSG00000218586, ENSG00000255983, AC073314.1, MTTP, ENSG00000228507, SLC2A9, FBXL17, ITPRIP,
AC019254.2, UQCC3, ANKRD55, IGKV2D-40, CYTH4, PTPRM, MIR6802, ARHGAP44-AS1, CCDC192, SPINK14, CST9, ZNF500, SEC22A, LOC124901858, USP7-AS1, SYT16, ENSG00000233829, SLC2A9-AS1, ENSG00000229421, ZNF324B, ENSG00000226592, RAG1, MAN1B1-DT, IGFBP1, PKIG,
AL691403.2, LOC112268136, ITIH1, TNFRSF11A, DCHS2, ENSG00000224220, AC005785.1, TCEANC2, ENSG00000158169, LINC03100, DCAF8L1, OSTM1, RASSF1-AS1, ENSG00000243352, MSH2, HSD17B7P2, GRSF1, MIR4677, AC063923.2, RNU4-63P, RNU6-509P, PHETA2, SNRPD3, AC018521.3, LY6G5B,
MTF1, RFFL, LOC101928894, CBR3-AS1, AC023469.2, PRKCG, RDM1P2, ABCB7, ENSG00000237008, ITCH, VDAC1, AC023906.3, ZNF718, TMEM220, SERGEF, NRG1, ZNF84-DT, LINC00254, AC010745.2, TSPAN13, DIPK1A, HMGN1P6, AL031665.2, ANKRD34A, ZNF551,
BANCR, SEC23A, ZNF582, BANF2, TERT, FLRT1, UNC50, TPRG1-AS2, AL365255.1, ZNF10, CYP11B1, NBPF15, ENSG00000270484, ELAPOR2, SKOR1-AS1, AC026471.3, SH3GL3, RNU6-1197P, MED12L, APOF, ENSG00000255471, ENSG00000274637, VPS13A, ENSG00000213630, ENSG00000224614,
SNORA14B, MIR7153, ENSG00000279617, KRT18P42, AC013564.1, CASC9, AC013472.2, LOC105372703, LINC01875, CAP1, DEUP1, ANKRD44-IT1, ENSG00000280406, ENSG00000254497, MINDY3, CFAP65-AS1, ENSG00000255780, IQCC, KRT6B, ENSG00000250752, OXA1L-DT, TCEAL4, ENSG00000248621, ZNF217, MT-ND4,
ENSG00000279455, SAFB, ENSG00000257674, GOLGA4, CSTA, NOVA2, SEC61A2, LINC00957, NBEAL2, AC090155.1, MAP3K11, AC008067.1, SLC22A1, ENSG00000250080, RPL4, MKX, ENSG00000264164, GNGT1, ANKRD13C-DT, GATAD2A, UGT1A10, ATP6V0E1P4, NOL8, ITGA9, GHRL,
CABP1, PIK3IP1, AGPAT1, RNU6-1291P, RNA5SP377, MIR6859-1, GRIP2, GCN1, ENSG00000225640, SP140L, SLC26A7, BNIP5, MIR6715A, ENSG00000236540, RNY4P30, MAP2K7, ZFP69B, KDM5A, ENSG00000250115, ENSG00000243686, ENSG00000278962, ERICH2, TRIM33, ENSG00000260795, GPX1,
TMEM144, ILDR2, POLD1, ENSG00000259346, RNA5SP203, ENSG00000259910, CCL25, AP002358.1, SAV1, RARG, KRTAP3-4P, AL158834.2, ENSG00000224836, RNU6-1072P, ATP9A, NOTCH1, ENSG00000218261, STK26, RNA5SP147, ENSG00000279485, PPIP5K2, TMPRSS11GP, RNA5SP197, FITM1, ENSG00000260459,
TH2LCRR, SH3GL1, ATP2B1-AS1, SLC14A2, MYNN, RNU7-81P, KIRREL2, AL035701.1, ENSG00000217643, EFNB1, ENSG00000257343, ZFP91P1, DUXA, ANKLE1, ADGRL3, TFRC, ENSG00000279526, ENSG00000282358, AL360270.3, LRRC2, GGACT, ENSG00000259843, CEP131, SH2B1, PEAR1,
MADD-AS1, H2BC26, ENSG00000225719, RASGEF1A, AL807740.1, AL353651.1, CHRNA10, GOT2P1, TINF2, LOC100132659, LOC105371712, PAK1IP1, NSUN3, ENSG00000224311, ENSG00000236035, NOP9, AL390860.1, AL391834.2, HRC, IGLVV-66, ENSG00000230003, AC007493.2, ENSG00000282100, MIR638, ENSG00000272693,
CRB3, PHYHD1, ENSG00000241990, GCNT2P1, ENSG00000213232, LYZ, SNORA44, AC027307.3, ACHE, TLNRD1, UEVLD, DOCK8, ENSG00000269145, ENSG00000224988, WSCD2, NDUFV3, AC092920.1, SLC23A1, TMEM74B, ENSG00000260812, AL662791.1, TRGV11, NDUFB2P1, LHFPL6, ATG4A,
IFNAR2-IL10RB, RSBN1, SCMH1, ZNF280C, PEX39, TREML3P, NKX2-4, S100P, SNORA12, ENSG00000279250, LOC101927557, TOMM40, RN7SL793P, ENSG00000226435, ENSG00000259725, ENSG00000237646, H2BC12, AL353681.1, WSB2, DNAJC27, TMEM86B, RAD9A, ENSG00000271395, MIR4645, WASHC2FP,
CIAPIN1, GLYAT, BCAN, AC011445.2, IGLV2-33, ENSG00000269741, RDH12, CST6, ENSG00000259562, FOLR1-AS1, AC022537.1, AL136304.1, ENSG00000241102, CLVS1, AC020978.7, PEG10, DHX15, RRM2P2, ERCC6L, ENSG00000268080, EMBP1, LINC01843, LOC124902709, VAMP3, LOC124900476,
NUF2, ENSG00000228111, LSM3, FER, ENSG00000229782, PGBD5, LOC101927657, MIR543, RN7SL167P, MSGN1, NCBP2, TRPM7, C1orf220, SNORA38, LINC01657, AC245052.1, KRT87P, AC008738.2, ENSG00000240216, PTPRN2, DPY19L2P4, TSPAN11, CPE, ENSG00000233720, AC016700.3,
PNMA8A, FAM151B-DT, BCAP31, TNFRSF17, MIR641, GPALPP1, AMMECR1, ENSG00000236021, AC093382.1, ENSG00000272446, DLX2, NDC1, AC012065.4, SLC22A2, TMEM132D-AS1, AL158163.1, CCNG2, RTL10, SNRPD2, ENSG00000232022, SNORA78, LINC01038, NCR1, AC245014.1, BHMT,
NDST4, AL354733.2, ENSG00000256514, ENSG00000251186, RNU6-386P, MANSC1, HOXB6, MT1B, MIR6794, GPR107, ENSG00000186854, SNRNP35, SSR3, TENT5D, KLB, KRT8P31, NFIA-AS2, NFKBIE, FRAS1, ENSG00000271315, DIP2C, ENSG00000240673, AL121929.2, UBQLN2, RHOBTB1,
OTUD3, CASKIN2, OR10H2, ERC2-IT1, CAV1, HMGN1P8, COL17A1, MIR6796, UQCRFS1-DT, PCOLCE2, ENSG00000246898, IL4I1, DTX2, CXorf66, LOC100421674, DACT3, OTUD1, PHF7, FAM90A1, NAPSB, HSPA12A, CAMSAP3, KCNH6, LRIG2-DT, LINC01818,
NADK2-AS1, ENSG00000280082, ENSG00000272897, ENSG00000254924, AC068643.1, TMCO4, ARPC1BP1, GSX1, AC010487.3, CEP76, ENSG00000237716, ARNT2, ENSG00000259712, PTPRC, MRPS7, LOC105377155, RASAL2-AS1, MBTPS1, DSTN, WNT2, CYP51A1, ROBO2, DENND11, RAB26, NT5C1A,
AP003068.3, SART1, AL391335.1, ENSG00000251348, UCHL1-DT, AL162171.1, PPTC7, CCDC7, LPAR1, GGA3, TDRD1, ENSG00000229161, KIFC1, PIGW, ENSG00000233891, ANAPC15, ENSG00000280064, SAPCD2P2, LINC02130, DRC7, TBP, RPL3P2, MIR581, AC027779.1, AC120053.1,
SGF29, SNORA21, RAB11FIP5, RNU6-79P, LINC02076, ENSG00000225221, AL121985.1, MIR6071, MARVELD3, MIR1238, SMPD2, ENSG00000227212, LDB3, LINC00940, ENSG00000271536, ENSG00000250825, GUSB, ENSG00000280229, NPHP3, NDUFAF2, AC022730.3, SNORA77B, AC008250.1, OSCP1, ENSG00000180015,
GRIFIN, ZNF436-AS1, RNU6-174P, AC127521.1, LOC124902567, ENSG00000269749, PTPN12, TMEM141, RNU1-32P, SLC9C1, FBN3, RNA5SP66, MIR4757, ARHGEF4, ENSG00000244480, FNBP4, AC025257.1, PBX2, ENSG00000237494, MIR3126, ENSG00000225297, AC112220.2, MAB21L1, AC131009.3, GH1,
MIR210HG, C19orf33, RNU6ATAC24P, MIR190B, KRT15, ENSG00000275294, TMEM242, CD53, AC104260.1, FBXO36, ENSG00000223473, B4GALT4, ENSG00000196114, ENSG00000275163, ANP32B, DELE1, LINC01609, CPNE3, ENSG00000241754, KIF1C, ENSG00000231801, VPS51P18, MB21D2, EXTL3-AS1, ENSG00000279983,
TTC39B, ZCWPW2, PIGR, MAMSTR, SLC44A3-AS1, MRS2, SORT1, DPYD, SNAI2, GAPDHP55, AL078587.1, ENSG00000271232, RNF217-AS1, TMEM54, LINC-PINT, TRIM39, ARHGEF17-AS1, DPPA2, ENSG00000250129, LEO1, DTNBP1, AC008083.3, MS4A6A, CLCN4, FCN1,
CFAP97, SPACA7, KBTBD11, CPB2-AS1, UQCRH, ENSG00000248821, INPP1, AC062037.2, DDIT4L-AS1, ENSG00000280151, ENSG00000267506, ENSG00000257336, SLC39A13, KBTBD4, EFCAB8, C1QTNF7, AL139383.1, TRBV3-1, COL5A3, RNU6-916P, ENSG00000276431, ENSG00000274481, PLAC8, APMAP, MIR1200,
ENSG00000266708, POU3F2, LRRC56, OCM2, UBXN7-AS1, EXOC3L1, FGF22, RANGRF, FAM193A, RPL26P34, MYZAP, PPIAP32, MAP1B, HDDC2, LOC105371899, ZNF585B, EBI3, AC011524.1, AL031773.1, PIH1D1, LOC100533622, MIR3154, RNU6-798P, ENSG00000257246, SLC39A6,
NEUROG3, KRT20, RGS10, AL359921.2, KCNJ2, KLC2, ENSG00000238279, SLC43A3, SNORA71D, LOC124908064, AC078880.4, SDS, LINC01273, AC025287.2, ENSG00000280422, DHX57, RNU4-48P, CCDC117, ZDHHC2, AL136298.1, AC006441.4, AC092718.4, ENSG00000236060, OR1L1, STK25,
NAIF1, TWF2-DT, ENSG00000278077, PARK7, USP49, MCUR1, SEC24D, CENPCP1, ENSG00000262772, KDM3A, ENSG00000231261, LINC02519, NKRF, AC012358.1, AC027801.1, DNAJA3, AC092674.1, AL513542.1, DEK, OR7C2, AC117383.1, ENSG00000230710, AP005432.1, ENSG00000280265, ITGBL1,
ACOT12, ANKRD62, CAPN13, RNU1-125P, AC108448.1, AL390760.1, PPP1R3C, ENSG00000235316, RPLP1P3, CCDC68, POGLUT3, ENSG00000214533, AC138393.3, FAM217B, TMEM235, SLC51A, ENSG00000259569, AL138895.1, AP003680.1, CCDC32, ARHGAP36, ENSG00000230913, MOSPD2, HIBADH, ENSG00000235371,
ENSG00000271587, ENSG00000229331, IPO4, RNU6-921P, ENSG00000259265, AP004609.3, ENSG00000237154, CFAP53, RNGTTP1, AC084876.1, AL031056.1, LRPAP1, RPL17P35, KIF13A, GFY, AL049840.4, H2BC10, ENSG00000220347, FGF10, FGD6, NKX2-5, ATP5MF, TMEM105, ACSBG1, NDUFA9,
ENSG00000251301, AC048382.6, RNF111, LIF-AS1, LINC02608, MYBL1, PKMYT1, SARNP, LOC100421400, RN7SL798P, CCNDBP1, SUCLA2-AS1, SORBS2-AS2, EIF1P5, GALNT17, DEFB135, CACNA1A, AP2B1, LOC124903387, ENSG00000197692, RNU6-993P, MMEL1, RNF19B, ENSG00000262526, GPR141,
RNU5F-2P, ZMAT5, ZNF542P, BRMS1, NUP62CL, FKBP6, ENSG00000253997, TATDN1, METTL16, DYNC1LI1, RN7SL492P, ZNF267, ENSG00000231512, LINC02626, COPS5, ZNF600, AL121583.1, TCF19, AC005845.1, LOC107986237, ENSG00000225014, ASS1P11, ENSG00000184188, NPSR1-AS1, ZNF280D,
AC097487.1, SLC39A8, DGCR5-1, ENSG00000259900, ISLR, APOB, ENSG00000283201, POLE2, PRELID1, PCNX2, CHD1, ENSG00000272170, TMEM121B, AL449423.1, SCIN, EPS8L1, FGA, CENPS, AC010834.3, ARNT, BBLNP1, CNN3, ENSG00000258704, CD14, ENSG00000224001,
ENSG00000280239, ENSG00000230097, ENSG00000240027, AURKA, LINC02104, FBXL4, ENSG00000272894, AC005736.2, PRR13, YLPM1, FASTKD3, MPC1, CNIH3-AS2, FLVCR1-DT, LIF, ENSG00000227508, ANKRD39, PSMB2, AC020891.2, SKIC3, GAS2, RPS13P7, ENSG00000226510, LINC02532, MIR124-3,
LINC00462, KIF13B, ENSG00000270691, MIR155HG, APBA2, FERD3L, C15orf61, OR3A3, KRTAP19-4, SPARCL1, MITD1, ENSG00000240992, COX6CP5, TMEM158, PVALB, MPZL1, LINC01827, CBFA2T2, ENSG00000167807, ARHGAP1, SCYL1, TOMM5, SARS2, CYP2U1-AS1, FMO5,
ENSG00000250815, SLC38A10, H3P42, RUSC1, ENSG00000271137, LHFPL4, LNX1-AS2, AC090360.1, CAMK4, SLC25A39P2, PIAS4, HSP90AA1, ENSG00000267980, CDC25A, CRYAB, ENSG00000251171, RPL8P5, LOC101927608, NBPF26, ENSG00000229237, ENSG00000232065, SLC7A1, ENSG00000227406, INPP5J, TEKT3,
SNORA63B, CDRT7, TMT1A, LOC124902860, RNA5SP440, FAM20B, DPEP3, PKN1, ENSG00000250905, LOC105370769, ENSG00000265028, LOC100420990, EMP1, AC073957.2, L3HYPDH, RNU4ATAC11P, OR2K2, ENSG00000215900, PARM1, ENSG00000255230, ACVR1C, FOXS1, LOC124903094, SIGLEC16, ENSG00000279108,
ENSG00000256582, TCTN1, KCNC2, MXD3, ZBTB44-DT, AP000781.1, RNF32, AL772202.1, ENSG00000213697, TMEM131L, GMEB2, AC090236.2, AC133550.3, ST3GAL4, SLC7A6, MIR4304, ENSG00000269082, ENSG00000226677, TACR2, ENSG00000243300, ENSG00000228839, GLG1, AC040934.1, C1RL-AS1, ENSG00000274836,
BTAF1, AL158835.2, MIR4665, AC022915.3, ENSG00000232857, NTM-AS3, SH3RF2, DUT, TRIM65, ONECUT2, PPP1CB, AL355994.3, AL133304.3, AC022498.1, LHPP, APOL4, SLC35D3, PANX3, ENSG00000177822, MGST3, VSX1, ENSG00000228327, TBX5, CBX1, GADD45A,
ENSG00000237099, MAFG-AS1, BTLA, HLTF, GNG5B, ENSG00000232889, ENSG00000251363, TUBAP2, SLAMF7, SH3BP5, MIR6090, TGDS, AC069234.1, FAM114A2, RN7SKP252, SNORD14E, EPHB1, N4BP2L2, TNPO1, FOXC2, ENSG00000260093, AC087292.1, SLC7A7, SPAG16, TNRC6B,
ENSG00000235015, LOC100288073, SDHAF3, AL731577.2, AC008592.2, GJB2, ARHGEF37, ENSG00000233846, ENSG00000236164, DDX3X, CLUHP3, LOC124904546, COPS8-DT, PTGFRN, MPV17L, C2orf78, ALG1L9P, AC005740.4, ENSG00000271380, AC124045.1, FOCAD-AS1, LOC124904640, ENSG00000217783, GNAO1-DT, SELENOT,
AL121999.1, SLC17A8, GPR68, STUB1, ENSG00000225864, ENSG00000265015, CHST13, RNU5D-1, ENSG00000233081, ENSG00000223825, LOC283683, RNU6-844P, ZC3H18, RPL5P7, ENSG00000259630, WDR43, USP19, KIRREL1, PLEKHH2, ENSG00000227538, ENSG00000283196, LIX1L, AC006111.2, NWD2, ENSG00000233825,
PBDC1, JMJD7-PLA2G4B, ENSG00000235746, AC069542.2, UBE2F, ENSG00000254702, DCAF15, PARVA, TMEM225B, CMTM4, MACROD1, H3C7, NSD2, ENSG00000250656, AC068724.1, COMMD10, RBBP6, SLC5A4-AS1, AC092155.1, ENSG00000260571, RPL32P3, RNU6-810P, TMEM164, SLC18A2-AS1, DNMBP-AS1,
AP2S1, ENTHD1, ZNF333, SAXO6, RARRES2, CNGA1, MT-TG, ENSG00000259467, TMEM274P, TMEM127, ENSG00000259475, SDK2, ENSG00000270718, AGAP1-IT1, SOX5, DNAAF9, PCDHB8, CLEC4D, PDGFRA, ENSG00000182109, LOC100420247, FASTKD4, PFKL, UBE2Q2P13, ENSG00000250645,
AL139412.1, C1orf216, AL133551.1, MYL4, AC067817.1, SERPINB11, PGAM4, SNHG10, ENSG00000228522, ENSG00000184220, CRYZL1, ZNF385B, ENSG00000259269, ESR1, SMIM19, PAFAH1B3, CANX, AC100791.3, AC018607.1, LINC00112, MIR4513, PCDHGB9P, PANK3P1, ENSG00000277830, DMAC2L
